UACC812
Homo sapiens, Harmonizome dataset CCLE Cell Line Gene CNV Profiles

disease: ductal carcinoma (Cell Line Ontology, CLO_0009467)

Set type: cell line
Association: gene-cell line associations by copy number variation of gene across cell lines
Measurement: copy number variation by microarray

High copy number (750):
KCTD12, SCEL, FBXL3, BTF3P11, CLN5, GUCY1B2, SETDB2, LOC643441, ATXN8OS, PHTF1, KLHL1, LINC00550, ZBTB41, SLAIN1, CRB1, ACOD1, MIR3665, PHF11, CAB39L, LINC00462, MLNR, FNDC3A, CYSLTR2, CDADC1, RCBTB2,
PCDH9, SMS, LINC00331, LINC00446, MAGI3, UCHL3, LMO7, PCDH9-AS3, PCDH9-AS2, HS6ST3, TRPV3, P2RX5, TAX1BP3, P2RX5-TAX1BP3, EMC6, SHPK, LINC00379, MIR17HG, MIR18A, MIR20A, MIR19B1, MIR92A1, MIR19A, MIR17, LINC00410,
TRPV1, RBM26, GPC5, F13B, ASPM, POU4F1, OBI1, CFHR5, CFHR2, DLEU1, MIR15A, MIR16-1, ST13P4, OR7E156P, DENND1B, LPAR6, ADNP, DPM1, KCNG1, MOCS3, TDRKH, RIIAD1, CELF3, OAZ3, SNX27,
MRPL9, MSL1, CTAGE11P, TBC1D4, COMMD6, LMO7DN, ZBTB18, ADSS2, SPMIP3, DESI2, COX20, HNRNPU, DRC8, MYCBP2-AS1, CTNS, DLEU7, DLEU7-AS1, RNASEH2B-AS1, RNASEH2B, MIR645, RIPOR3, CR2, PLXNA2, CR1, CR1L,
DCLRE1B, RSBN1, BCL2L15, PTPN22, HIPK1, AP4B1-AS1, AP4B1, BICC1, CD34, LOC148696, MIR29B2, MIR29C, CD46, ATAD5, RAB34, PROCA1, SNORD4A, SNORD4B, SNORD42A, TLCD1, RPL23A, SNORD42B, RB1, GJD3, PLCB4,
CLDN10-AS1, LINC01270, IGFBP4, CFHR4, TOP2A, FAM124A, DLEU2, INTS6, MIR5693, SERPINE3, LINC00670, SUZ12P1, MIR663AHG, MIR663A, NR1D1, LINC00347, LHX9, C1orf53, RARA, CDC6, RAPGEFL1, WIPF2, CASC3, PTPRVP, CORO6,
LOC339529, PIP4K2B, PSMB3, MIR4726, MIR4734, EPOP, PCGF2, MLLT6, SRCIN1, CISD3, KIF26B, MIR451A, MIR4732, MIR451B, ERAL1, MIR144, FLOT2, DHRS13, MIR4533, MIR646HG, CDH26, ADAM7, ADAMDEC1, DYRK3, CD55,
IL24, MAPKAPK2, RASSF5, IL10, IL20, IL19, BCAS4, PARD6B, YOD1, PFKFB2, C4BPA, C4BPB, FCAMR, FCMR, PIGR, C1orf116, UBE2T, MYCBP2, SLC46A1, PTPN1, CRLF3, CATSPERE, FAM222B, SDF2, TRAF4,
NEK8, SUPT6H, ARHGAP40, ADIG, ATP6V1G3, CLDN10, DZIP1, DNAJC3, CKMT2, CKMT2-AS1, PDRG1, CAMTA1, LGR6, MYOCD, EFCAB5, BLMH, NSRP1, SLC6A4, MIR423, MIR3184, SRGAP2, CCM2L, HCK, AVPR1B, LOC284581,
SLC26A9, PM20D1, RUMY1, RAB29, SLC41A1, NUCKS1, DUSP15, TTLL9, FOXS1, MYLK2, TPX2, SULF2, ERBB2, DCT, TGDS, TP53I13, ABHD15, GIT1, ANKRD13B, SSH2, SLC60A1, LEMD1-AS1, MIR135B, CDK18, LOC284578,
LEMD1, KLHDC8A, ZBED6, FMOD, SNRPE, CYB5R1, KDM5B, ADORA1, OPTC, BTG2, BTG2-DT, ZC3H11A, MYOG, PCAT6, CHI3L1, CHIT1, ADIPOR1, PRELP, TMEM183A, LAX1, LINC00260, SNORA77, ATP2B4, PPFIA4, MGAT4EP,
LOC148709, RABIF, SLC45A3, ELK4, PPP1R3D, FAM217B, PHF12, SYCP2, SEZ6, CRYBA1, LINC00628, LRRN2, MDM4, PIK3C2B, PPP1R15B, KISS1, ETNK2, REN, GOLT1A, NUAK2, TMEM81, CNTN2, RBBP5, NFASC, DSTYK,
TMCC2, EIF2D, PPP1R12B, SPAG5-AS1, RSKR, ALDOC, SPAG5, SLC13A2, BLTP2, OBI1-AS1, RALGAPB, XKR7, MIR622, PDZRN3, CPD, GOSR1, TMIGD1, IKBKE, NEK7, NAXE, TTC24, GPATCH4, HAPLN2, IQGAP3, THRA,
CRABP2, CTSE, SOX13, LINC00303, FAM182B, ISG20L2, MRPL24, METTL25B, HDGF, SPMAP1, MIR4727, LASP1NB, FBXO47, LOC100131347, LRRC37A11P, MYO18A, PIPOX, POU5F1P4, CWC25, NUFIP2, ZNF337, MIR4523, TAOK1, SLITRK5, MIR4500,
MIR4500HG, PMF1, TSACC, BGLAP, PMF1-BGLAP, CCT3, PAQR6, SMG5, GLMP, TMEM79, VHLL, SLC25A44, SEMA4A, SCARNA4, SYT11, RIT1, SNORA80E, KHDC4, RAB25, LAMTOR2, MIR4720, MEX3A, GAN, RXFP4, FOXN1,
PIGS, UNC119, CMC2, CENPN, ATMIN, GCSH, C16orf46, SNORA21, RPL23, LASP1, BCO1, GON4L, PRCC, KLHL12, NES, BCAN, MSTO1, MEF2D, MED24, CSF3, ARHGAP44, ELAC2, RHEX, OLFML3, SYT6,
MIR555, SSR2, UBQLN4, ARHGEF2, MIR9-1, MIR9-1HG, RHBG, LMNA, PKD1L2, ASH1L-AS1, S100A10, THEM5, LOC100132111, THEM4, C2CD4D, LINGO4, RORC, MYBPH, RUSC1-AS1, RUSC1, HCN3, PKLR, FDPS, ARL5C, ADAM15,
EFNA4, DCST1, EFNA3, LOC100505666, CMIP, ARL8A, PTPN7, NELFCD, SLMO2-ATP5E, PRELID3B, TUBB1, CTSZ, ATP5F1E, CIMIP1, CTCFL, MIR4532, PCK1, ZBP1, PMEPA1, CHRNB2, ADAR, PSMD3, GSDMA, LRRC3C, SCAMP3,
CLK2, ENTREP3, LINC00381, PLXDC1, TNS4, SHE, UBE2Q1, LINC00351, PMVK, LENEP, CKS1B, MIR4258, PBXIP1, PYGO2, SHC1, FLAD1, ZBTB7B, DCST2, ASH1L, EDNRB, IL6R, FCGR1BP, H2BP1, ADAM30, KCNN3,
PLEKHA6, STAC2, RPL19, CACNB1, TDRD10, CDH4, SPECC1, KLF12, ZNF697, RUMY2, REG4, NBPF7P, HMGCS2, NOTCH2, RNA5SP411, LINC02167, ORMDL3, EBPL, KRT24, KRT222, KRT27, KRT25, KRT26, KPNA3, ADAM28,
RCBTB1, THBS3, MUC1, MIR92B, MTX1, ARL11, EFNA1, DPM3, SLC50A1, HOXB5, HOXB4, MIR10A, LOC100507250, HOXB1, HOXB3, HOXB2, FLJ40194, PHOSPHO1, GNGT2, ABI3, NATD1, TMEM11, GSDMB, CCR7, USP22,
CTAGE10P, KRTCAP2, TRIM46, HOXB6, HOXB-AS3, HOXB7, HOXB8, HOXB13, PRAC2, PRAC1, TTLL6, MIR3185, HOXB9, MIR196A1, CALCOCO2, GIP, ATP5MC1, SNF8, UBE2Z, IGF2BP1, LYZ, MIR1279, CPSF6, YEATS4, NUP107,
B4GALNT2, ZNF648, BEST3, ZNF652, SPRYD7, RGS2, RGS13, DHRS7B, CCT2, MIR3913-2, MIR3913-1, LRRC10, RGS1, FRS2, MIR3613, KCNRG, TRIM13, STX6, LINC01699, SMARCE1, MR1, IER5, KIAA1614, PHGDH, MIR1278,
GLRX2, TLDC2, SAMHD1, DOK5, MED1, FBXL20, RAB3IP, PHB1, CACNA1E, SLC35E3, RO60, UCHL5, ARHGAP23, MROH8, PRPF3, C1orf54, ANP32E, CIART, CA14, APH1A, MZT1, DIS3, BORA, SH3GL1P2, RGS21,
BRINP3, RGS18, RBL1, SKAP1, XPR1, SRC, DSN1, ZPBP2, MRPS21, RAB5IF, SLA2, TGIF2, TGIF2-RAB5IF, MYL9, MIR4735, NDRG3, LOC100287792, MTCL2, TBC1D29P, PIBF1, LRRC37BP1, NEUROD2, RPN2, MANBAL, GHRH,
LINC00489, GBA1, C1orf21, B3GALT2, APOBEC4, ARPC5, SMG7, NCF2, SMG7-AS1, NNAT, BLCAP, LINC00348, CPM, MDM2, VSTM2L, TSEN15, COLGALT2, GPC6, PPP1R1B, TTI1, GBA1LP, CTNNBL1, KIAA1755, RPRD1B, BPI,
KCNT2, LBP, TGM2, MKKS, SNAP25, SBDS, TMEM248, LOC440704, SLX4IP, KLF5, LOC493754, GTF2IRD1P1, RABGEF1, LINC00174, ANKEF1, SNAP25-AS1, CRCP, SNORA71E, SNHG11, SNORA71C, SNORA71A, SNHG17, SNORA71D, SNORA60, SNORA71B,
LINC00333, RGL1, KCTD7, CDK12, WARS2, NDFIP2-AS1, RBM26-AS1, PAK5, TCAP, PNMT, STARD3, NDFIP2, DLGAP4, ECM1, FALEC, AKT3, DACH1, CTSS, GOLPH3L, ENSA, PGAP3, HORMAD1, MIR4257, MCL1, ADAMTSL4,
HAO2, HSD3B2, HSD3B1, SPRY2, TARS2, RPRD2, MAP1LC3A, GNAS, MIR644A, DYNLRB1, FGF1, MIR4728, MIEN1, IKZF3, GRB7, HSD3BP4, TP53INP2, HMGB3P1, ASIP, ACSS2, MIR499A, MIR499B, MYH7B, MIR298, STX16-NPEPL1,
GNAS-AS1, MIR296, STX16, NPEPL1, GSS, RAB22A, APCDD1L, APCDD1L-DT, AHCY, LINC00622, PIGU, NCOA6, ITCH, TRPC4AP, VAPB, TPST1, EDN3, GGT7, SYT2, LOC100506384, ZNF831, TMC2, PHACTR3, LINC00971, PPP4R1L

Low copy number (239):
RAI1, OR2L1P, KRTAP9-3, CDKL4, SOS1, LOC645166, LOC642846, SLC9A1, WDTC1, SPATA6L, TENT5B, TRNP1, LGR5, LOC728730, SLCO1B1, TFDP1, IGSF9B, MIR4697, KDF1, SLC5A1, MAP4K3, LILRA3, LINC01122, OR2T35, TBC1D3H,
SFN, NUDC, DTHD1, SHISA2, NR0B2, PIGV, ZDHHC18, GPN2, GPATCH3, TLL2, C1QTNF9, SPATA13-AS1, TNS1, LOC654342, TPTE2P6, MTMR6, RNF6, CPAP, RNF17, PABPC3, AMER2, NUP58, MIR2681, METTL21C, MIR548AS,
BIVM-ERCC5, ERCC5, TEX30, OR2L13, PCCA-AS1, CDK8, ARID1A, MIR4306, MIR4705, LRTM3, LINC00460, METTL21EP, BIVM, POGLUT2, TPP2, TBC1D3C, OXGR1, TMTC4, CCL4L1, CCL4L2, LINC00359, FGF14-AS2, SOX21, GPR180, SLC10A2,
WASF3, LIG4, MYO16-AS1, ARGLU1-DT, IRS2, ZIC5, ZIC2, EFNB2, FKSG29, MIR623, MIR4441, ARGLU1, ATP12A, RNF113B, MBNL2, FGF14-IT1, SSX6P, ZNF630, TM9SF2, ABHD13, ID1, MIR3193, COX4I2, LINC00443, BCL2L1,
HM13-AS1, UBAC2-AS1, ING1, MIR3170, NAXD, SLC15A1, TNFSF13B, MCTS2, LINC00028, HM13, GPR183, GPR18, OR2T27, CCL3L3, CCL3L1, ANKRD10, PRECSIT, KAZN, REM1, DEFB124, CARS2, COL4A2-AS1, DEFB123, TEX29, COMMD7,
LINC00343, UBAC2, DEFB119, MIR4440, TM9SF4, POFUT1, TSPYL3, PLAGL2, DEFB122, DEFB121, GGACT, LOC401134, MAPRE1, GPHRB, DEFB118, GJA8, STK24, CHD1L, PCCA, MIR548O2, C20orf203, ACP6, ITGBL1, BPIFB2, BPIFA4P,
BPIFA2, BPIFB6, BPIFB3, DOCK9, BPIFA1, BPIFB1, KIF3B, DEFB116, ASXL1, LOC149950, DEFB115, SOX1, DNMT3B, PARP4, TUBGCP3, SPATA13, SNTA1, GJA5, SUN5, BPIFA3, CDK5RAP1, BPIFB4, SPACA7, ZNF341, PXMP4,
MCF2L-AS1, RIMS1, BCL9, CHMP4B, F10, F7, UBE2Q2P2, ATP11AUN, NECAB3, ACTL10, E2F1, C20orf144, NOL4L, EIF2S2, ARHGEF7, RALY, MIR4755, RAB20, CBFA2T2, PROZ, LAMP1, CUL4A, ADPRHL1, GP6, PCID2,
NIPA1, ASTN2, FAM86HP, GRTP1, DCUN1D2, LINC00624, LINC00552, MLLT10P1, SWINGN, GAS6-DT, GRK1, CDC16, ATP4B, UPF3A, ESPNP, GAS6-AS1, LOC283683, STARD13, GAS6, RNU6-53P, OR51B5, TMEM255B, FRG1BP, SLC9D1, CHAMP1,
KRTAP9-4, UBE2Q2P16, DAOA, FGF14, CLYBL, KRTAP9-8, NALCN-AS1, DAOA-AS1, COL4A1, RASA3, DNAJC21, BRIX1, SGCZ, GDNF
